Compound: VN 2222
Species: Homo sapiens
Database: Probes & Drugs

Targets (14):
- ADRA1A (adrenoceptor alpha 1A): biochemical pActivity 7.46
- ADRA1B (adrenoceptor alpha 1B): biochemical pActivity 7.46
- ADRA1D (adrenoceptor alpha 1D): biochemical pActivity 7.46
- ADRA2A (adrenoceptor alpha 2A): biochemical pActivity 5.7
- ADRA2B (adrenoceptor alpha 2B): biochemical pActivity 5.7
- ADRA2C (adrenoceptor alpha 2C): biochemical pActivity 5.7
- ADRB1 (adrenoceptor beta 1): biochemical pActivity 6.12
- ADRB2 (adrenoceptor beta 2): biochemical pActivity 6.12
- ADRB3 (adrenoceptor beta 3): biochemical pActivity 6.12
- DRD2 (dopamine receptor D2): biochemical pActivity 6.82
- HTR1A (5-hydroxytryptamine receptor 1A): biochemical pActivity 7.7
- HTR1D (5-hydroxytryptamine receptor 1D): biochemical pActivity 5.58
- HTR2A (5-hydroxytryptamine receptor 2A): biochemical pActivity 6.6
- SLC6A4 (solute carrier family 6 member 4): biochemical pActivity 7.7
